Phenotype: adult posterior midgut
Species: Drosophila melanogaster
Database: FlyBase phenotype annotations (phenotypic class, or the anatomical structure affected)
Description: Broad subdivision of the midgut. This is the posteriormost of the three traditional sections (anterior, middle and posterior) and has a slightly alkaline pH.
Identifier: FBbt:00047155
Parent terms: is a adult midgut region
Child terms with annotated genes: enterocyte of posterior adult midgut epithelium (7); enteroendocrine cell of posterior adult midgut epithelium (2)

Genes whose perturbation gives this phenotype (5):
- CG32547 (uncharacterized protein): GulpR<f06408> PMID:41385596
- Dronc (Death regulator Nedd2-like caspase): Dronc<I29> (somatic clone) PMID:33135280
- ecd (ecdysoneless): ecd<1> (heat sensitive) PMID:33444449
- HDAC6 (Histone deacetylase 6): HDAC6<KO> (progressive) PMID:28966044
- Sox100B (Sox100B): Sox100B<d1> (somatic clone) PMID:32032550

Further genes annotated to more specific terms (6):
Atg101, Atg9, GATAe, mir-bft, rumi, Sara
